Organism: Homo sapiens
Source: Harmonizome dataset GeneRIF Biological Term Annotations
Set type: biological term
Association: gene-biological term associations from literature-supported statements describing functions of genes
Measurement: association by literature curation

Genes (62):
ABCG1 ACE AKT1 AKTIP BDNF CBL CCKBR COMT CRHBP CRHR1 CRHR2 CYP2C19 CYP2D6 DDC DNMT3B EDNRB ESR1 FKBP5 FOXO3 GABRG2 GAD1 GAD2 GRIA3 GRIK2 GRIN2B
GSK3B HTR1A HTR1B HTR2A HTR2C HTR3A HTR3B HTR4 IFNG IL10 IL1A JAK3 LSAMP MAOA NOS1 NOS3 NPSR1 NTRK2 ODC1 OPRM1 PRL RGS2 S100B SCN8A SLC1A2
SLC1A3 SLC38A1 SLC6A4 TGFB1 TH TNF TPH1 TPH2 TRPC6 TTR WFS1 YWHAE

Set: suicidal
